Organism: Gallus gallus
Source: Gene Ontology annotations
Aspect: molecular function
Evidence codes: IBA biological aspect of ancestor; IEA electronic annotation

Genes annotated directly (3):
- SLC6A20 (solute carrier family 6 member 20): enables, IEA
- SLC36A4 (solute carrier family 36 member 4): enables, IBA; IEA
- SLC1A4 (solute carrier family 1 member 4): enables, IEA

GO term: L-proline transmembrane transporter activity
Enables the transfer of L-proline from one side of a membrane to the other. L-proline is pyrrolidine-2-carboxylic acid.
Identifier: GO:0015193
Parent terms: is a neutral L-amino acid transmembrane transporter activity; is a L-amino acid transmembrane transporter activity
